Therapeutic Target Database, clinical trial target

Drugs by highest clinical status
Phase 3: Talabostat (inhibitor)
Phase 1/2: BXCL701
Patented: Thiomorpholine derivative 1 (inhibitor); Thiomorpholine derivative 2 (inhibitor)
Investigative: PMID15664838C18 (inhibitor); 1G244 (inhibitor); PMID20684603C24dd (inhibitor)

Function: Dipeptidyl peptidase that cleaves off N-terminal dipeptides from proteins having a Pro or Ala residue at position 2.
EC number: EC 3.4.14.5
Class: Peptidase
Synonyms: Prolyl dipeptidase DPP8; MSTP141; MSTP135; MSTP097; Dipeptidyl peptidase VIII; Dipeptidyl peptidase IV-related protein 1; DPRP1; DPRP-1; DPP VIII; DP8
Gene: DPP8
Target: Dipeptidyl peptidase 8 (DPP-8)
